Organism: Mus musculus
Source: Enrichr library MGI Mammalian Phenotype Level 4 2024
Set type: genes associated with a phenotype
Resource: http://www.informatics.jax.org/

Genes (13):
Abcg2 Agtr1a Akap11 Cltrn Cyp11b1 Fermt1 Gpr4 Mas1 Mmp17 Slc12a1 Slc26a7 Slc38a2 Stub1

Gene set: Increased Urine Osmolality MP:0008055
